Organism: Drosophila melanogaster
Source: TransmiR v3, ChIP-seq

Level 1: binding at a predicted promoter (149):
dme-mir-967 dme-mir-4945 dme-mir-1015 dme-mir-79 dme-mir-4965 dme-mir-11182 dme-mir-4974 dme-mir-1010 dme-mir-4952 dme-mir-997 dme-mir-4951 dme-mir-275 dme-mir-iab-8 dme-mir-11 dme-mir-1006 dme-mir-1001 dme-mir-14 dme-mir-9384 dme-mir-4955 dme-mir-92b dme-mir-4915 dme-mir-2281 dme-mir-2b-2 dme-mir-4987 dme-mir-2a-1
dme-mir-998 dme-mir-2500 dme-mir-34 dme-mir-9c dme-mir-8 dme-mir-318 dme-mir-7 dme-mir-3641 dme-mir-982 dme-mir-125 dme-mir-4912 dme-mir-9377 dme-mir-3642 dme-mir-305 dme-mir-1003 dme-mir-4983 dme-mir-184 dme-mir-986 dme-mir-308 dme-mir-4957 dme-mir-4969 dme-mir-4968 dme-mir-1016 dme-mir-2495 dme-mir-9370
dme-mir-4972 dme-mir-277 dme-mir-12 dme-mir-311 dme-mir-4956 dme-mir-9379 dme-mir-310 dme-mir-988 dme-mir-281-1 dme-mir-4949 dme-mir-1009 dme-mir-33 dme-mir-2b-1 dme-mir-9380 dme-mir-4977 dme-mir-994 dme-mir-4981 dme-mir-991 dme-mir-2c dme-mir-304 dme-mir-995 dme-mir-4944 dme-mir-4953 dme-mir-992 dme-mir-9372
dme-mir-996 dme-mir-2501 dme-mir-313 dme-mir-10404 dme-mir-3643 dme-mir-4985 dme-mir-100 dme-mir-283 dme-mir-9375 dme-mir-4964 dme-mir-1004 dme-mir-9385 dme-mir-2279 dme-mir-10 dme-mir-4980 dme-mir-2498 dme-mir-1013 dme-mir-965 dme-mir-3644 dme-mir-312 dme-mir-13b-2 dme-mir-4958 dme-mir-193 dme-mir-375 dme-mir-9371
dme-mir-13b-1 dme-mir-980 dme-mir-2282 dme-mir-4911 dme-mir-4961 dme-mir-1007 dme-mir-4967 dme-mir-2283 dme-mir-2a-2 dme-mir-999 dme-mir-4914 dme-mir-9388 dme-mir-2492 dme-mir-4960 dme-mir-4940 dme-mir-4919 dme-mir-9374 dme-mir-1005 dme-mir-4942 dme-mir-2489 dme-mir-4959 dme-mir-4948 dme-mir-4962 dme-mir-3645 dme-mir-276a
dme-mir-317 dme-mir-92a dme-mir-966 dme-mir-4984 dme-bantam dme-mir-306 dme-mir-2493 dme-mir-303 dme-mir-2494 dme-mir-9b dme-mir-4971 dme-mir-1012 dme-mir-4913 dme-mir-4918 dme-mir-315 dme-mir-13a dme-mir-279 dme-let-7 dme-mir-4954 dme-mir-970 dme-mir-9381 dme-mir-281-2 dme-mir-2535b dme-mir-2496

Transcription factor: Iswi (Imitation SWI)
